multiple congenital anomalies-hypotonia-seizures syndrome 1
Homo sapiens, Rat Genome Database disease ontology annotations

A multiple congenital anomalies-hypotonia-seizures syndrome that is characterized by neonatal hypotonia, lack of psychomotor development, seizures, dysmorphic features, and variable congenital anomalies involving the cardiac, urinary, and gastrointestinal systems and has material basis in homozygous mutation in the PIGN gene on chromosome 18q21.

Identifier: DOID:0080138
Synonyms: glycosylphosphatidylinositol biosynthesis defect 3; GPIBD3; MCAHS1
Parent terms: is a autosomal recessive disease; is a multiple congenital anomalies-hypotonia-seizures syndrome
Evidence codes: IAGP association of genotype and phenotype

Genes annotated directly (1):
- PIGN (phosphatidylinositol glycan anchor biosynthesis class N): IAGP from ClinVar; IAGP from OMIM; IAGP from ClinVar PMID:16199547; 13 more
